LIN52 (Homo sapiens): relations recorded in curated interaction databases

LIN52 interacts with BCL11A (BioGRID) [PMID 24981860]; BPTF (BioGRID) [PMID 24981860]; BRMS1L (BioGRID) [PMID 24981860]; C17orf49 (BioGRID) [PMID 24981860]; CDK2AP1 (BioGRID) [PMID 24981860]; CHD3 (BioGRID) [PMID 24981860]; DDOST (BioGRID) [PMID 35271311]; DDX39A (BioGRID) [PMID 32393512]; DYRK1A (BioGRID) [PMID 21498571, 30206359, 30773093]; EPM2AIP1 (IntAct/BioGRID) [PMID 32296183]; EZH1 (BioGRID) [PMID 24981860]; FBXO38 (BioGRID) [PMID 30804394]; GATAD2A (BioGRID) [PMID 24981860]; GATAD2B (BioGRID) [PMID 24981860]; H4C1 (BioGRID) [PMID 30804502]; H4C11 (BioGRID) [PMID 30804502]; H4C12 (BioGRID) [PMID 30804502]; H4C13 (BioGRID) [PMID 30804502]; H4C14 (BioGRID) [PMID 30804502]; H4C15 (BioGRID) [PMID 30804502]; H4C16 (BioGRID) [PMID 30804502]; H4C2 (BioGRID) [PMID 30804502]; H4C3 (BioGRID) [PMID 30804502]; H4C4 (BioGRID) [PMID 30804502]; H4C5 (BioGRID) [PMID 30804502].
LIN52 interacts with H4C6 (BioGRID) [PMID 30804502]; H4C8 (BioGRID) [PMID 30804502]; H4C9 (BioGRID) [PMID 30804502]; HJURP (BioGRID) [PMID 24981860]; HMGXB4 (BioGRID) [PMID 24981860]; HNRNPL (BioGRID) [PMID 28611215]; LCOR (BioGRID) [PMID 24981860]; LIN37 (IntAct/BioGRID) [PMID 17531812, 17671431, 24981860, 26186194, 28514442, 30206359 and 1 more]; LIN54 (IntAct/BioGRID) [PMID 17531812, 17671431, 33961781]; LIN9 (IntAct/BioGRID) [PMID 17531812, 17671431, 24981860, 28514442, 33961781]; MAGEA6 (IntAct/BioGRID) [PMID 32296183]; MBD2 (BioGRID) [PMID 24981860]; MBD3 (BioGRID) [PMID 24981860]; MTA1 (BioGRID) [PMID 24981860]; MTA2 (BioGRID) [PMID 24981860]; MTA3 (BioGRID) [PMID 24981860]; MYBL1 (IntAct/BioGRID) [PMID 28514442, 33961781]; MYBL2 (IntAct/BioGRID) [PMID 17531812, 17671431, 24981860, 25917549, 33961781]; MYC (BioGRID) [PMID 30415952]; OST4 (BioGRID) [PMID 35271311]; PHF1 (BioGRID) [PMID 24981860]; PWWP2A (BioGRID) [PMID 24981860]; RBBP4 (IntAct/BioGRID) [PMID 17671431, 24981860, 25917549, 27705803, 33961781]; RBL1 (BioGRID) [PMID 25917549]; RBL2 (IntAct/BioGRID) [PMID 17531812, 25917549].
LIN52 interacts with SAP30 (BioGRID) [PMID 24981860]; SMARCA1 (BioGRID) [PMID 24981860]; TFDP2 (BioGRID) [PMID 33961781]; TLK2 (IntAct) [PMID 33323470]; TNIP2 (BioGRID) [PMID 27609421]; TUSC3 (BioGRID) [PMID 33961781]; ZMYM2 (BioGRID) [PMID 32891193]; ZNF296 (BioGRID) [PMID 24981860]; ZNF512B (BioGRID) [PMID 24981860].
LIN52 is in a complex with E2F4 (IntAct/CORUM) [PMID 14681455, 17671431, 23842645, 35082292]; E2F5 (IntAct) [PMID 14681455, 23842645, 35082292]; FOXM1 (IntAct) [PMID 14681455, 22391450, 30224471, 32559189, 35082292]; LIN37 (IntAct/CORUM) [PMID 14681455, 17671431, 22391450, 23842645, 30224471, 32559189 and 1 more]; LIN54 (IntAct/CORUM) [PMID 14681455, 17671431, 22391450, 23842645, 30224471, 32559189 and 1 more]; LIN9 (IntAct/CORUM) [PMID 14681455, 17671431, 22391450, 23842645, 30224471, 32559189 and 1 more]; MYBL2 (IntAct/CORUM) [PMID 14681455, 17671431, 22391450, 30224471, 32559189, 35082292]; RBBP4 (IntAct/CORUM) [PMID 14681455, 17671431, 22391450, 23842645, 30224471, 32559189 and 1 more]; RBL1 (IntAct/CORUM) [PMID 14681455, 17671431, 23842645, 35082292]; RBL2 (IntAct/CORUM) [PMID 14681455, 17671431, 23842645, 35082292]; TFDP1 (IntAct) [PMID 14681455, 23842645, 35082292]; TFDP2 (IntAct) [PMID 14681455, 23842645, 35082292].